Gene set: GOBP_POSITIVE_REGULATION_OF_CALCIUM_ION_IMPORT
Species: Homo sapiens
Database: MSigDB 2026.2.Hs, GO biological process
Description: positive regulation of calcium ion import
Exact source: GO:0090280

Members (23):
- AKAP5 (A-kinase anchoring protein 5)
- CASR (calcium sensing receptor)
- CCL2 (C-C motif chemokine ligand 2)
- CCL3 (C-C motif chemokine ligand 3)
- CXCL12 (C-X-C motif chemokine ligand 12)
- GCG (glucagon)
- GRM6 (glutamate metabotropic receptor 6)
- ISL1 (ISL LIM homeobox 1)
- LGALS3 (galectin 3)
- MS4A1 (membrane spanning 4-domains A1)
- P2RX1 (purinergic receptor P2X 1)
- P2RX5 (purinergic receptor P2X 5)
- PDGFB (platelet derived growth factor subunit B)
- PDGFRB (platelet derived growth factor receptor beta)
- PPP3CA (protein phosphatase 3 catalytic subunit alpha)
- PPP3CB (protein phosphatase 3 catalytic subunit beta)
- PPP3CC (protein phosphatase 3 catalytic subunit gamma)
- PPP3R1 (protein phosphatase 3 regulatory subunit B, alpha)
- PPP3R2 (protein phosphatase 3 regulatory subunit B, beta)
- STC1 (stanniocalcin 1)
- TRPV2 (transient receptor potential cation channel subfamily V member 2)
- TRPV3 (transient receptor potential cation channel subfamily V member 3)
- UCN (urocortin)
